# PMC11328671-jitc-12-4-s003.pdf-443-ZNF227_ZNF227

Organism: Homo sapiens
Source: Harmonizome dataset Rummagene Transcription Factor Associations 2026
Set type: transcription factor
Association: gene-transcription factor associations from automated text-mining of biomedical literature
Measurement: association by text-mining

Genes (50):
ZNF229, ZNF23, ZNF230, ZNF232, ZNF233, ZNF234, ZNF235, ZNF236, ZNF239, ZNF24, ZNF248, ZNF25, ZNF250, ZNF251, ZNF253, ZNF254, ZNF256, ZNF257, ZNF26, ZNF260, ZNF263, ZNF264, ZNF266, ZNF267, ZNF268,
ZNF273, ZNF274, ZNF275, ZNF276, ZNF277, ZNF28, ZNF280A, ZNF280B, ZNF280C, ZNF280D, ZNF281, ZNF282, ZNF283, ZNF284, ZNF285, ZNF286A, ZNF287, ZNF292, ZNF296, ZNF3, ZNF30, ZNF300, ZNF302, ZNF304, ZNF311

Study: PMC11328671
